Organism: Rattus norvegicus
Source: Gene Ontology annotations
Aspect: biological process
Evidence codes: IEA electronic annotation; ISO sequence orthology

Genes annotated directly (1):
- Prmt5 (protein arginine methyltransferase 5): involved in, IEA; ISO

GO term: positive regulation of adenylate cyclase-inhibiting dopamine receptor signaling pathway
Any process that activates or increases the frequency, rate or extent of adenylate cyclase-inhibiting dopamine receptor signaling pathway.
Identifier: GO:1904992
Synonyms: positive regulation of dopamine receptor, adenylate cyclase inhibiting pathway; positive regulation of dopamine receptor, adenylyl cyclase inhibiting pathway; positive regulation of inhibition of adenylate cyclase activity by dopamine receptor signalling pathway; up regulation of adenylate cyclase-inhibiting dopamine receptor signaling pathway; up regulation of dopamine receptor, adenylate cyclase inhibiting pathway; up regulation of dopamine receptor, adenylyl cyclase inhibiting pathway
Parent terms: is a positive regulation of dopamine receptor signaling pathway; is a regulation of adenylate cyclase-inhibiting dopamine receptor signaling pathway
Regulates: positively regulates adenylate cyclase-inhibiting dopamine receptor signaling pathway
